nuclear body
Sus scrofa, Gene Ontology annotations

Membraneless organelle present in the nucleoplasm and usually visible by confocal microscopy.

Identifier: GO:0016604
Parent terms: is a intracellular membraneless organelle; part of nucleoplasm
Child terms with annotated genes: PML body (69); interchromatin granule (1); Gemini of Cajal bodies (9); nuclear ribonucleoprotein granule (334)
Aspect: cellular component
Further genes annotated only to more specific terms: 349
Evidence codes: IBA biological aspect of ancestor; IEA electronic annotation; ISS sequence or structural similarity

Genes annotated directly (4):
- MDM2 (MDM2 proto-oncogene): colocalizes with, IEA
- MSANTD1 (Myb/SANT DNA binding domain containing 1): is active in, IBA
- SRRT (serrate, RNA effector molecule): is active in, IBA
- MYC (MYC proto-oncogene, bHLH transcription factor): located in, ISS

Genes annotated directly: located in, IEA (231):
PABIR1, HOXC10, VIRMA, ARIH1, ZNF239, TERF2, RNF169, PPME1, KLHDC2, SCAF11, NSMCE2, SMCHD1, UBOX5, ARNT, SMNDC1, CBX4, SYMPK, HOXA10, WRAP53, STK4, CDT1, LOC100737265, ZNF470, ATRX, CCAR2,
NOCT, TPP2, AMER3, HIVEP1, PRDM15, CBX1, INO80B, KDM5A, CENPB, MAMLD1, TCF20, COIL, SCRT1, TELO2, MCIDAS, HMBOX1, IRF2BPL, LSG1, TERF1, GEMIN6, GTF2B, NUP98, PSMB7, MYO1C, SNRPA1,
SMAD6, AGL, PARP3, CGAS, MDC1, BNC2, KCTD13, L3MBTL1, MED7, NCOA2, SRCAP, HDLBP, PTPN23, KIF18B, NMNAT1, NAA15, BHLHE40, AIRE, RAD9A, GEMIN5, MAU2, ZIC2, PCNP, OGFOD2, INAVA,
RNF4, RANBP9, XRRA1, MESD, STAG1, CENPO, GLIS1, ICE1, SUGP2, HIF1A, DAXX, USP7, GTF3C6, YARS1, REXO1, ESRP1, PRDM16, CCNDBP1, SUMO3, ISX, INTS7, HELB, USP15, PIR, EHMT1,
AMER1, SIM2, PRPF40B, PAPOLG, BANP, ATF7IP, PPWD1, TP53BP1, NCOR2, NELFCD, SUMO1, LYRM4, UBE2I, ZNF174, EXO1, TOPBP1, CLK2, CREBBP, NELFE, HOXB7, UBE2M, BECN1, SETBP1, CENPI, GFI1,
ABL1, INTS12, SKI, FOXC2, LSM11, PTK6, ERCC4, SUZ12, MAML2, TONSL, APBB3, DSN1, ELF4, RAD50, METTL3, HR, RNF34, ASH1L, PPP1R10, MED19, SUGT1, CREBRF, ELF2, SH3BP5, DHX9,
CDKN1A, EYA1, SATB1, F1RZ35, SPAG5, NFATC1, AHCTF1, CBX6, ELL, PPP2R3C, CRTC1, NPAT, ABRAXAS1, SAFB2, ZBTB1, TP53INP2, PIAS4, INO80, SLTM, EAF1, BCL11A, INTS13, ZC3H8, XPA, RGS14,
PSMA1, DDX20, TCF7L2, MKNK2, FANCD2, IGHMBP2, ZFHX3, SRPK1, SAP18, ICE2, FOXF2, GATA4, PRDM5, HIPK3, DTX1, POLE2, PARG, BRCA1, FBXL3, NR1D1, DRG1, CENPT, RALBP1, UBN1, TP53INP1,
HIPK2, NOP10, AFF4, SMN1, PBX1, ACD, UBE2O, DCLRE1B, CCNL1, CLIC3, RNF112, ZBTB16, TRIP4, GEMIN7, GEMIN4, PLAGL1, FAAP20, TINF2, PML, RGS10, CENPC, GSDMA, H1-0, PRDM8, PARP1,
INCENP, STAP1, WWTR1, ALX1, NUFIP2, PPARA

Genes annotated directly: is active in, IBA | located in, IEA (6):
ZWINT, RMI1, LSM10, BABAM1, UIMC1, SNAPC2
